transferrin transport
Xenopus tropicalis, Gene Ontology annotations

The directed movement of transferrin into, out of or within a cell, or between cells, by means of some agent such as a transporter or pore.

Identifier: GO:0033572
Synonyms: melanotransferrin transport
Parent terms: is a iron ion transport; is a protein transport
Aspect: biological process
Evidence codes: IBA biological aspect of ancestor; IEA electronic annotation

Genes annotated directly (2):
- tfrc (transferrin receptor): acts upstream of or within, IEA
- rep15 (RAB15 effector protein): involved in, IBA
